# Beta-aspartyl peptidases (BASP)

Organism: Drosophila melanogaster
Source: FlyBase gene groups

Members (1):
- CG7860 (uncharacterized protein)

Identifier: FBgg0001669
Parent terms: subgroup of Threonine peptidases (TPEPT)
